Organism: Homo sapiens
Source: Enrichr library ARCHS4 TFs Coexp
Set type: genes whose expression correlates most with the named gene across public RNA-seq samples
Resource: http://amp.pharm.mssm.edu/archs4

Genes (299):
SNRPE CACUL1 G3BP1 SLC25A5 MZT1 CSE1L PSMD11 NUDT15 CCDC138 VSIG10 DCUN1D5 TRIM59 PCNP SF3A3 TIMM17A RARS1 TMEM41B PSMB1 SAR1A PSMA5 CCT8 MOSPD1 DEPDC1B CCT6A UTP11
LCLAT1 RRP15 ZWINT SSB MOB4 NOLC1 DLD NAE1 EXOSC3 EIF3I RAB18 TPI1 CNOT9 PTRH2 PDCD10 CCT2 DNTTIP2 SUMO1 NME1 SFXN1 MIS18A CSNK1A1 GTPBP4 PTGES3 HAT1
POLR3G IDH1 PPP1CB H2AZ1 GLRX3 SRP9 SKIL QTRT2 L1TD1 BIRC5 ANKRD40 PWP1 SRSF6 VPS26A YWHAZ BCCIP WDR75 MTHFD2 SRP54 TLK1 NOP16 EEF1E1 MMADHC TMEM126B C6orf62
WDR43 EBNA1BP2 MRPL47 CRIPTO RP11-240B13.2 DNAJA2 GPN3 PRDX1 MORF4L1 TIPIN AIMP2 PSMA2 RP11-611O2.3 ERVMER34-1 CENPN HIGD1A CCT5 TOR1AIP2 PSMB2 DNAJC3 EIF3M ATIC IARS1 PARPBP MRPS10
POMP PSMB5 RAD54B CAPZA1 OSTC EXOSC8 PAICS SNRPA1 RAP2C MRPL13 SLC35F2 DPH3 TXNDC9 RFC3 SMS NOP58 SKA3 C11orf58 SRPRB MAK16 UBE2N TSN SLC30A7 TCP1 GPATCH4
PARK7 NT5DC3 PSMA4 POLR2D SET LTV1 PPP6R3 POLR2K NIP7 TERF1 TXNL1 ZNF146 PRELID3B UBE4A SLC39A10 EIF4E XRCC5 PRDX3 GMNN SUMO2 TARS1 MAD2L1 NAA15 ANP32E SDHD
LDHB UCHL3 CDC6 FARSB DCUN1D1 MRPL15 COPS8 TIMCC VTA1 SEH1L RO60 PSMC2 NCAPG ORC5 PSMA1 TOMM5 HSPA8 BUB3 PSMD14 TAF9 API5 GGCT HSPA9 TIGAR EAF1
CNBP CSTF2 TIMM23 LYPLA1 NAA25 SNRNP40 GTF3C6 SRP19 RAP2B TSR1 BAG4 RSL1D1 EIF2S3 CACYBP HSP90AB1 WDR12 DPM1 VBP1 TMTC3 CSTF1 CYCS ZMPSTE24 CDKN3 KIF23 NDUFV2
BRIX1 DNAJA1 TRMT10C NUP54 EIF2S1 NDUFC2 SUPT16H SSBP1 SRSF3 TMX1 AEBP2 SKA2 DCPH1 CCT3 DCP2 WDR3 GINS1 MAPK1IP1L MRPL42 DDX21 MSH2 DCAF13 NR6A1 ALG8 ILF2
SRSF10 BCAS2 SEC22B MDH1 AK6 MRPS23 CEBPZ MRPL39 LSM12 RFC4 SRSF7 TAF13 PHB1 CDC123 PUM3 PSMA6 CTTN PSMB4 NUP155 HNRNPH1 DNA2 PPAT LARP4 TBL1XR1 THRAP3
STRN3 DEPDC1 THUMPD1 SKP1 LIN7C ARF6 GNAI3 TAF1B UBE2V2 HNRNPC GTF2A2 BZW1 RPF2 CCNC GART MRPL3 PSMB7 PSMB6 PPIL1 NUP37 COPS3 HELLS GHITM NAA50 EIF1AX
PRPF40A CCNB1 SMC3 UTP15 RAN NUDT19 NPM1 ETNK1 C1D PAK1IP1 MRPL50 PAFAH1B2 RBM8A ABCE1 TRIAP1 NIFK CCT4 GOLT1B BARD1 SYNCRIP TMEM33 VDAC2 HSPD1 SPCS2

Set: PSMD12 human tf ARCHS4 coexpression
